cerebral cortex mantle layer
Mus musculus, Alliance of Genome Resources curated wild-type expression

Identifier: EMAPA:17545
Parent terms: part of cerebral cortex
Aspect: anatomical structure

Genes expressed here (267):
- 4732419C18Rik: (TS23, RNA in situ) PMID:21267068
- 5230400M03Rik (RIKEN cDNA 5230400M03 gene): (TS23, RNA in situ) PMID:21267068
- 5830411J07Rik (RIKEN cDNA 5830411J07 gene): (TS23, RNA in situ) PMID:21267068
- 8430408J09Rik: (TS23, RNA in situ) PMID:21267068
- A930024E05Rik: (TS23, RNA in situ) PMID:21267068
- Abcc8: (TS23, RNA in situ) PMID:21267068
- Abcd4 (ATP-binding cassette, sub-family D member 4): (TS23, RNA in situ) PMID:21267068
- Abtb3: (TS23, RNA in situ) PMID:21267068
- Acaca: (TS23, RNA in situ) PMID:21267068
- Ackr4: (TS23, RNA in situ) PMID:21267068
- Adgrb3: (TS23, RNA in situ) PMID:21267068
- Agbl4 (ATP/GTP binding protein-like 4): (TS23, RNA in situ) PMID:21267068
- Alx3: (TS23, RNA in situ) PMID:21267068
- Arhgef2: (TS23, immunohistochemistry) PMID:19448628
- Arhgef25: (TS23, RNA in situ) PMID:21267068
- Arx: (TS23, RNA in situ) PMID:21267068; (TS24, RNA in situ) PMID:15682394
- Atp1b1: (TS23, RNA in situ) PMID:21267068
- Atp6v1b1: (TS23, RNA in situ) PMID:21267068
- Axin2: (TS23, RNA in situ) PMID:21267068
- B3galt2: (TS23, RNA in situ) PMID:21267068
- Bmp3: (TS23, RNA in situ) PMID:21267068
- C230086J09Rik: (TS23, RNA in situ) PMID:21267068
- Cacna1e: (TS23, RNA in situ) PMID:21267068
- Calb1: (TS24, immunohistochemistry) PMID:15682394
- Calb2: (TS24, immunohistochemistry) PMID:12091317; (TS21, immunohistochemistry) PMID:12668639
- Camk1 (calcium/calmodulin-dependent protein kinase I): (TS21, RNA in situ) PMID:17056143
- Casp3: (TS23, RNA in situ) PMID:21267068
- Ccdc3: (TS23, RNA in situ) PMID:21267068
- Ccdc40: (TS23, RNA in situ) PMID:21267068
- Ccdc88c: (TS23, RNA in situ) PMID:21267068
- Cckar: (TS23, RNA in situ) PMID:21267068
- Ccser1: (TS23, RNA in situ) PMID:21267068
- Cdh10: (TS23, RNA in situ) PMID:21267068
- Cdh13 (cadherin 13): (TS23, RNA in situ) PMID:21267068
- Cdh8: (TS23, RNA in situ) PMID:21267068
- Cemip: (TS23, RNA in situ) PMID:21267068
- Chd8: (TS22, RNA in situ) PMID:30277262
- Clmp: (TS23, RNA in situ) PMID:21267068
- Cntn2: (TS23, immunohistochemistry) PMID:8089271; (TS22, immunohistochemistry) PMID:8089271; 1 more
- Cotl1: (TS23, RNA in situ) PMID:21267068
- Cttnbp2: (TS23, RNA in situ) PMID:21267068
- Cux2: (TS21, RNA in situ) PMID:15238450
- Cyria: (TS23, RNA in situ) PMID:21267068
- D030044L04Rik (RIKEN cDNA D030044L04 gene): (TS23, RNA in situ) PMID:21267068
- Dag1 (dystroglycan 1): (TS20, immunohistochemistry) PMID:15351499
- Dcx: (TS20, RNA in situ) PMID:38411929
- Dgki: (TS23, RNA in situ) PMID:21267068
- Dlx1: (TS23, RNA in situ) PMID:21267068
- Dmrt2: (TS22, RNA in situ) PMID:41165867
- Draxin: (TS23, RNA in situ) PMID:21267068
- Drc3: (TS23, RNA in situ) PMID:21267068
- Dscam: (TS20, RNA in situ) PMID:9426258
- Dusp14: (TS23, RNA in situ) PMID:21267068
- Dyrk2: (TS23, RNA in situ) PMID:21267068
- E330013P04Rik: (TS23, RNA in situ) PMID:21267068
- Efnb1: (TS20, immunohistochemistry) PMID:11306625
- Efnb2: (TS23, RNA in situ) PMID:21267068
- Eif2b1: (TS23, RNA in situ) PMID:21267068
- Elmod1: (TS23, RNA in situ) PMID:21267068
- Emx2: (TS20, RNA in situ) PMID:1352754
- Eomes: (TS24, RNA in situ) PMID:10473127; (TS20, RNA in situ) PMID:10330501; 1 more
- Epha3: (TS23, RNA in situ) PMID:21267068
- Epha5: (TS23, RNA in situ) PMID:21267068
- Ephb1: (TS23, RNA in situ) PMID:21267068
- Fam241b: (TS23, RNA in situ) PMID:21267068
- Fat3: (TS23, RNA in situ) PMID:21267068
- Fezf2: (TS23, RNA in situ) PMID:21267068
- Fhod3: (TS23, RNA in situ) PMID:21267068
- Fktn: (TS20, immunohistochemistry) PMID:15351499
- Flrt1: (TS23, RNA in situ) PMID:21267068
- Foxp4: (TS23, RNA in situ) PMID:21267068
- Fry: (TS23, RNA in situ) PMID:21267068
- Gad1: (TS24, RNA in situ) PMID:15682394
- Galnt17: (TS23, RNA in situ) PMID:21267068
- Gap43: (TS24, immunohistochemistry) PMID:12091317
- Gas7: (TS23, RNA in situ) PMID:21267068
- Gba2 (glucosidase beta 2): (TS23, RNA in situ) PMID:21267068
- Hdac1: (TS21, RNA in situ) PMID:20979029
- Hdac3: (TS21, RNA in situ) PMID:20979029
- Hecw1 (HECT, C2 and WW domain containing E3 ubiquitin protein ligase 1): (TS23, RNA in situ) PMID:21267068
- Hmgn1: (TS23, RNA in situ) PMID:21267068
- Hs3st1: (TS23, RNA in situ) PMID:21267068
- Hs3st4: (TS23, RNA in situ) PMID:21267068
- Hs6st2 (heparan sulfate 6-O-sulfotransferase 2): (TS23, RNA in situ) PMID:21267068
- Igsf21: (TS23, RNA in situ) PMID:21267068
- Il1rapl1: (TS23, RNA in situ) PMID:21267068
- Inf2 (inverted formin, FH2 and WH2 domain containing): (TS23, RNA in situ) PMID:21267068
- Inhba: (TS23, RNA in situ) PMID:21267068
- Itpk1: (TS23, RNA in situ) PMID:21267068
- Jag2: (TS21, RNA in situ) PMID:19191219; (TS20, RNA in situ) PMID:9486542
- Jdp2 (Jun dimerization protein 2): (TS23, RNA in situ) PMID:21267068
- Kbtbd4: (TS23, RNA in situ) PMID:21267068
- Kcnmb4: (TS23, RNA in situ) PMID:21267068
- Kcnt1: (TS23, RNA in situ) PMID:21267068
- Kif26b: (TS23, RNA in situ) PMID:21267068
- Klhdc8a: (TS23, RNA in situ) PMID:21267068
- Lamp5: (TS23, RNA in situ) PMID:21267068
- Lmo3: (TS23, RNA in situ) PMID:21267068
- Lpar2: (TS23, RNA in situ) PMID:21267068
- Lrpap1: (TS23, RNA in situ) PMID:21267068
- Lrrtm1 (leucine rich repeat transmembrane neuronal 1): (TS23, RNA in situ) PMID:21267068
- Lss: (TS23, RNA in situ) PMID:21267068
- Lypd1: (TS23, RNA in situ) PMID:21267068
- Lzts1 (leucine zipper, putative tumor suppressor 1): (TS23, RNA in situ) PMID:21267068
- Map2 (microtubule-associated protein 2): (TS24, immunohistochemistry) PMID:12798291
- Marchf1: (TS23, RNA in situ) PMID:21267068
- Mdga1: (TS23, RNA in situ) PMID:21267068
- Mef2c: (TS23, RNA in situ) PMID:21267068
- Mettl25 (methyltransferase like 25): (TS23, RNA in situ) PMID:21267068
- Mir206: (TS23, RNA in situ) PMID:21267068
- Mir207: (TS23, RNA in situ) PMID:21267068
- Mir210: (TS23, RNA in situ) PMID:21267068
- Mir291a: (TS23, RNA in situ) PMID:21267068
- Mir291b: (TS23, RNA in situ) PMID:21267068
- Mir296: (TS23, RNA in situ) PMID:21267068
- Mir297-1: (TS23, RNA in situ) PMID:21267068
- Mir297a-2: (TS23, RNA in situ) PMID:21267068
- Mir297a-3: (TS23, RNA in situ) PMID:21267068
- Mir297a-4: (TS23, RNA in situ) PMID:21267068
- Mir466: (TS23, RNA in situ) PMID:21267068
- Mir466b-1: (TS23, RNA in situ) PMID:21267068
- Mir466b-2: (TS23, RNA in situ) PMID:21267068
- Mir466b-3: (TS23, RNA in situ) PMID:21267068
- Mir466b-4: (TS23, RNA in situ) PMID:21267068
- Mir466b-5: (TS23, RNA in situ) PMID:21267068
- Mir466b-6: (TS23, RNA in situ) PMID:21267068
- Mir466b-7: (TS23, RNA in situ) PMID:21267068
- Mir466b-8: (TS23, RNA in situ) PMID:21267068
- Mir466c-1: (TS23, RNA in situ) PMID:21267068
- Mir466c-2: (TS23, RNA in situ) PMID:21267068
- Mir466e: (TS23, RNA in situ) PMID:21267068
- Mir467c: (TS23, RNA in situ) PMID:21267068
- Mir468: (TS23, RNA in situ) PMID:21267068
- Mir574: (TS23, RNA in situ) PMID:21267068
- Mir654: (TS23, RNA in situ) PMID:21267068
- Mir669a-1: (TS23, RNA in situ) PMID:21267068
- Mir669a-10: (TS23, RNA in situ) PMID:21267068
- Mir669a-11: (TS23, RNA in situ) PMID:21267068
- Mir669a-12 (microRNA 669a-12): (TS23, RNA in situ) PMID:21267068
- Mir669a-2: (TS23, RNA in situ) PMID:21267068
- Mir669a-3: (TS23, RNA in situ) PMID:21267068
- Mir669a-4: (TS23, RNA in situ) PMID:21267068
- Mir669a-5: (TS23, RNA in situ) PMID:21267068
- Mir669a-6: (TS23, RNA in situ) PMID:21267068
- Mir669a-7: (TS23, RNA in situ) PMID:21267068
- Mir669a-8: (TS23, RNA in situ) PMID:21267068
- Mir669a-9: (TS23, RNA in situ) PMID:21267068
- Mir672: (TS23, RNA in situ) PMID:21267068
- Mir673: (TS23, RNA in situ) PMID:21267068
- Mir674: (TS23, RNA in situ) PMID:21267068
- Mir678: (TS23, RNA in situ) PMID:21267068
- Mir701: (TS23, RNA in situ) PMID:21267068
- Mmp17: (TS23, RNA in situ) PMID:21267068
- Mrgprd: (TS23, RNA in situ) PMID:21267068
- Mycn: (TS23, RNA in situ) PMID:21267068
- Nav2: (TS23, RNA in situ) PMID:21267068
- Ncam1: (TS20, immunohistochemistry) PMID:12798291
- Ndst3: (TS23, RNA in situ) PMID:21267068
- Nell2: (TS23, RNA in situ) PMID:21267068
- Neo1: (TS23, RNA in situ) PMID:21267068
- Neurod1: (TS23, RNA in situ) PMID:21267068
- Neurod2: (TS23, RNA in situ) PMID:21267068
- Neurod6: (TS23, RNA in situ) PMID:12091317
- Nin: (TS23, RNA in situ) PMID:21267068
- Nos1: (TS23, RNA in situ) PMID:21267068; (TS24, immunohistochemistry) PMID:12798291
- Nr2f1: (TS21, immunohistochemistry) PMID:15548577
- Nrip1: (TS23, RNA in situ) PMID:21267068
- Nrxn3: (TS23, RNA in situ) PMID:21267068
- Ntf3 (neurotrophin 3): (TS23, RNA in situ) PMID:21267068
- Nuak1: (TS23, RNA in situ) PMID:21267068
- Nutf2 (nuclear transport factor 2): (TS23, RNA in situ) PMID:21267068
- Nxph4: (TS23, RNA in situ) PMID:21267068
- Ogfrl1: (TS23, RNA in situ) PMID:21267068
- Olfml2b: (TS23, RNA in situ) PMID:21267068
- Osbpl5: (TS23, RNA in situ) PMID:21267068
- Pcdh10: (TS23, RNA in situ) PMID:21267068
- Pcp4: (TS23, RNA in situ) PMID:21267068
- Pde4b: (TS23, RNA in situ) PMID:21267068
- Pgk1: (TS23, RNA in situ) PMID:21267068
- Pitpnc1: (TS23, RNA in situ) PMID:12562526
- Pitpnm1: (TS23, RNA in situ) PMID:12562526
- Pla2g2e: (TS23, RNA in situ) PMID:21267068
- Pla2g7: (TS23, RNA in situ) PMID:21267068
- Plagl2: (TS20, RNA in situ) PMID:16193498
- Plcxd2: (TS23, RNA in situ) PMID:21267068
- Plk2: (TS23, RNA in situ) PMID:21267068
- Plxna1: (TS22, RNA in situ) PMID:15661641
- Plxna2: (TS22, RNA in situ) PMID:15661641
- Plxna3: (TS22, RNA in situ) PMID:15661641
- Plxna4: (TS23, RNA in situ) PMID:21267068; (TS22, RNA in situ) PMID:15661641
- Plxnb1: (TS22, RNA in situ) PMID:15661641
- Plxnb2: (TS22, RNA in situ) PMID:15661641
- Pnck: (TS21, RNA in situ) PMID:17056143
- Ppp2r1b: (TS23, RNA in situ) PMID:21267068
- Prkar1b: (TS23, RNA in situ) PMID:21267068
- Prnp: (TS23, RNA in situ) PMID:21267068
- Prss43 (serine protease 43): (TS23, RNA in situ) PMID:21267068
- Ptpn4: (TS23, RNA in situ) PMID:21267068
- Rasgef1b: (TS23, RNA in situ) PMID:21267068
- Rbfox1: (TS23, RNA in situ) PMID:21267068
- Rbfox3 (RNA binding protein, fox-1 homolog (C. elegans) 3): (TS20, immunohistochemistry) PMID:22542185
- Rcc1: (TS23, RNA in situ) PMID:21267068
- Rec8: (TS23, RNA in situ) PMID:21267068
- Rnd2 (Rho family GTPase 2): (TS23, RNA in situ) PMID:21267068
- Rnf217: (TS23, RNA in situ) PMID:21267068
- Robo1: (TS23, immunohistochemistry) PMID:18054781; (TS23, RNA in situ) PMID:21267068
- Robo2: (TS23, immunohistochemistry) PMID:18054781
- Rorb: (TS23, RNA in situ) PMID:21267068
- Rspo3: (TS23, RNA in situ) PMID:21267068
- Rybp: (TS23, RNA in situ) PMID:21267068
- Satb2: (TS23, RNA in situ) PMID:21267068
- Scg3 (secretogranin III): (TS23, RNA in situ) PMID:21267068
- Schip1: (TS23, RNA in situ) PMID:21267068
- Scrt2: (TS23, RNA in situ) PMID:21267068
- Sema6d: (TS23, RNA in situ) PMID:21267068
- Serinc5: (TS23, RNA in situ) PMID:21267068
- Sgpl1: (TS23, RNA in situ) PMID:21267068
- Sh2d4b: (TS23, RNA in situ) PMID:21267068
- Shisa6: (TS23, RNA in situ) PMID:21267068
- Shisa7: (TS23, RNA in situ) PMID:21267068
- Sik1: (TS23, RNA in situ) PMID:21267068
- Slc12a5: (TS23, RNA in situ) PMID:21267068
- Slc13a2: (TS23, RNA in situ) PMID:21267068
- Slc16a2: (TS23, RNA in situ) PMID:21267068
- Slc35b4: (TS23, RNA in situ) PMID:21267068
- Slc35f1: (TS23, RNA in situ) PMID:21267068
- Slc38a1: (TS23, RNA in situ) PMID:21267068
- Slc44a1: (TS23, RNA in situ) PMID:21267068
- Slc44a5: (TS23, RNA in situ) PMID:21267068
- Slc6a17: (TS23, RNA in situ) PMID:21267068
- Slc8a2: (TS23, RNA in situ) PMID:21267068
- Smad5 (SMAD family member 5): (TS23, RNA in situ) PMID:21267068
- Smarca4: (TS23, RNA in situ) PMID:7904967
- Sod2: (TS23, RNA in situ) PMID:21267068
- Sorbs2 (sorbin and SH3 domain containing 2): (TS23, RNA in situ) PMID:21267068
- Sorl1: (TS23, RNA in situ) PMID:21267068
- Sox4: (TS23, RNA in situ) PMID:21267068
- Sphkap: (TS23, RNA in situ) PMID:21267068
- Spock1: (TS23, RNA in situ) PMID:21267068
- Sptan1: (TS23, RNA in situ) PMID:21267068
- Srgap2: (TS23, RNA in situ) PMID:21267068
- St3gal1: (TS23, RNA in situ) PMID:21267068
- Stxbp5l: (TS23, RNA in situ) PMID:21267068
- Stxbp6: (TS23, RNA in situ) PMID:21267068
- Syn2: (TS23, RNA in situ) PMID:21267068
- Tbr1 (T-box brain transcription factor 1): (TS20, RNA in situ) PMID:7619531
- Tle2: (TS23, RNA in situ) PMID:21267068
- Tle4: (TS23, RNA in situ) PMID:21267068
- Tmem50b: (TS23, RNA in situ) PMID:21267068
- Tnks: (TS23, RNA in situ) PMID:21267068
- Tnr: (TS23, RNA in situ) PMID:21267068
- Tox3: (TS23, RNA in situ) PMID:21267068
- Trak1: (TS23, RNA in situ) PMID:21267068
- Trim9 (tripartite motif-containing 9): (TS23, RNA in situ) PMID:21267068
- Trnp1: (TS23, RNA in situ) PMID:21267068
- Txnrd1: (TS23, RNA in situ) PMID:21267068
- Unc5d: (TS23, RNA in situ) PMID:21267068
- Vangl2: (TS24, immunohistochemistry) PMID:16962386
- Washc5 (WASH complex subunit 5): (TS23, RNA in situ) PMID:21267068
- Wnt5b: (TS23, RNA in situ) PMID:21267068
- Wnt7b: (TS21, RNA in situ) PMID:20725507
- Wrap73: (TS23, RNA in situ) PMID:21267068
- Xpnpep2: (TS23, RNA in situ) PMID:21267068
- Zeb2: (TS23, RNA in situ) PMID:21267068
- Zfp184: (TS23, RNA in situ) PMID:21267068
- Zfpm2: (TS23, RNA in situ) PMID:21267068
- Znrf2: (TS23, RNA in situ) PMID:21267068
